CELF2 (Homo sapiens): relations recorded in curated interaction databases

CELF2 interacts with A1CF (BioGRID/HPRD) [PMID 11577082]; APOBEC1 (HPRD) [PMID 11577082]; APP (BioGRID) [PMID 21244100, 21832049]; CELF1 (IntAct/BioGRID) [PMID 29395067, 31413325]; DAZL (BioGRID) [PMID 29395067]; EIF4ENIF1 (BioGRID) [PMID 29395067]; ELAVL1 (BioGRID) [PMID 17383427, 29395067]; ELOB (BioGRID) [PMID 31253590]; FAM120C (BioGRID) [PMID 29395067]; FN1 (IntAct/BioGRID) [PMID 19738201]; FUBP3 (BioGRID) [PMID 29395067]; GRB2 (IntAct) [PMID 17474147]; HNRNPA1 (BioGRID) [PMID 34079125]; HSD3B7 (BioGRID) [PMID 34079125]; IGF2BP1 (BioGRID) [PMID 29395067]; IGF2BP2 (BioGRID) [PMID 29395067]; MAPT (BioGRID) [PMID 36634849]; MEX3B (BioGRID) [PMID 29395067]; MIR140 (BioGRID) [PMID 28431233]; MIR155 (BioGRID) [PMID 28431233]; MIR18B (BioGRID) [PMID 28431233]; MIR199A1 (BioGRID) [PMID 28431233]; MIR19A (BioGRID) [PMID 28431233]; MIR19B1 (BioGRID) [PMID 28431233]; MIR205 (BioGRID) [PMID 28431233].
CELF2 interacts with MIR21 (BioGRID) [PMID 28431233]; MIR29C (BioGRID) [PMID 28431233]; MIR34B (BioGRID) [PMID 28431233]; MIR363 (BioGRID) [PMID 28431233]; MIR9-2 (BioGRID) [PMID 28431233]; MIRLET7I (BioGRID) [PMID 28431233]; MOV10 (BioGRID) [PMID 29395067]; NR2C2 (BioGRID) [PMID 30463901]; PCBP1 (IntAct/BioGRID/HPRD) [PMID 16713569]; PDK1 (IntAct/BioGRID) [PMID 26496610]; PRRC2A (BioGRID) [PMID 29395067]; PTBP3 (IntAct) [PMID 22575643]; PTGS2 (BioGRID) [PMID 17383427]; PUM1 (BioGRID) [PMID 29395067]; RBM47 (BioGRID) [PMID 29395067]; RBMS1 (BioGRID) [PMID 29395067]; SNCA (BioGRID) [PMID 36634849]; STAU1 (BioGRID) [PMID 36232890]; TRAF3 (BioGRID) [PMID 28031331]; TRIM50 (BioGRID) [PMID 28431233]; TRIM67 (BioGRID) [PMID 36215168]; UBAP2L (BioGRID) [PMID 29395067].